microRNA: mmu-miR-6416-3p
Species: Mus musculus
Database: DIANA-TarBase v9

Targets supported by HITS-CLIP (4):
- Ctsd (cathepsin D)
- Suv39h1 (suppressor of variegation 3-9 1)
- Tm9sf2 (transmembrane 9 superfamily member 2)
- Tmem245 (transmembrane protein 245)
